TG(22:0/20:0/24:1(15Z))
Homo sapiens, Harmonizome dataset HMDB Metabolites of Enzymes

Link: http://www.hmdb.ca/metabolites/HMDB46365
Set type: metabolite
Association: protein-metabolite associations by manual literature curation
Measurement: association by literature curation

Genes (34):
- CES1 (carboxylesterase 1)
- CPT2 (carnitine palmitoyltransferase 2)
- CETP (cholesteryl ester transfer protein)
- MGLL (monoglyceride lipase)
- LIPG (lipase G, endothelial type)
- SLC27A1 (solute carrier family 27 member 1)
- LIPC (lipase C, hepatic type)
- APOA5 (apolipoprotein A5)
- DGAT2 (diacylglycerol O-acyltransferase 2)
- APOE (apolipoprotein E)
- LIPA (lipase A, lysosomal acid type)
- CPT1B (carnitine palmitoyltransferase 1B)
- MTTP (microsomal triglyceride transfer protein)
- APOC3 (apolipoprotein C3)
- PNLIPRP1 (pancreatic lipase related protein 1)
- APOB (apolipoprotein B)
- LPL (lipoprotein lipase)
- APOA1 (apolipoprotein A1)
- PNLIP (pancreatic lipase)
- PLB1 (phospholipase B1)
- LIPE (lipase E, hormone sensitive type)
- CD36 (CD36 molecule (CD36 blood group))
- APOA4 (apolipoprotein A4)
- CPT1A (carnitine palmitoyltransferase 1A)
- MOGAT2 (monoacylglycerol O-acyltransferase 2)
- PNPLA3 (patatin like domain 3, 1-acylglycerol-3-phosphate O-acyltransferase)
- LIPF (lipase F, gastric type)
- PNPLA4 (patatin like domain 4, phospholipase and triacylglycerol lipase)
- PNLIPRP2 (pancreatic lipase related protein 2 (gene/pseudogene))
- CEL (carboxyl ester lipase)
- MOGAT1 (monoacylglycerol O-acyltransferase 1)
- MOGAT3 (monoacylglycerol O-acyltransferase 3)
- DGAT1 (diacylglycerol O-acyltransferase 1)
- P4HB (prolyl 4-hydroxylase subunit beta)
